Gene set: MP_ABNORMAL_FOAM_CELL_MORPHOLOGY
Species: Mus musculus
Database: MSigDB 2026.2.Mm, Mammalian Phenotype Ontology
Description: any structural anomaly of a cell with a vacuolated appearance due to abnormal deposition and retention of lipoproteins, and typically seen in atherolosclerotic lesions, as well as other conditions, and derived from or related to the group of cells having the ability to take up and sequester inert particles and vital dyes, including macrophages and macrophage precursors, specialized endothelial cells lining the sinusoids of the liver, spleen, and bone marrow, and macrophages of lymphatic tissue and fibroblasts of bone marrow
Exact source: MP:0009840

Members (945):
1700028K03Rik, 1700052I22Rik, 1700102P08Rik, 4930447C04Rik, 4930463O16Rik, 4930590J08Rik, Abca1, Abcg1, Acox1, Acrbp, Actl7a, Actl7b, Actl9, Actrt1, Actrt3, Acvr2a, Adad1, Adad2, Adam7, Adamts2, Adcy10, Adgb, Adgrf5, Adgrg1, Adgrg2,
Adipor2, Adra1b, Adrm1, Aff4, Agbl5, Agfg1, Ago4, Agpat1, Agpat3, Agps, Agtpbp1, Ahr, Ak7, Akap3, Akap4, Akap9, Akt1, Alk, Alkbh1, Alkbh5, Ambp, Amph, Ankrd31, Ap1g1, Apaf1,
Apob, Ar, Arhgdia, Arl2bp, Arl4a, Arl6, Armc12, Armc2, Armc3, Arrdc5, Arsa, Asah1, Asb17, Aspm, Asz1, Atat1, Atf7ip2, Atm, Atp1a4, Atr, AU040320, Aurkb, Aurkc, Axdnd1, Bad,
Bard1, Bax, Baz1a, Bbof1, Bbs1, Bbs2, Bbs4, Bbs5, Bbs7, Bcl2, Bcl2l1, Bcl2l2, Bcl6, Bcorl1, Bend2, Best1, Bmi1, Bmp15, Bmp4, Bmp8a, Bmp8b, Boll, Brca1, Brca2, Brd7,
Brdt, Brip1, Brme1, Brwd1, Bscl2, Bsg, Btbd18, Btrc, Bub1, Bub1b, Bud31, C1galt1, C2cd6, Cabcoco1, Cabs1, Cabyr, Cadm1, Camk4, Capza3, Casp2, Catsper3, Catsper4, Catsperd, Cbfa2t2, Cbx3,
Cby3, Ccdc136, Ccdc146, Ccdc152, Ccdc157, Ccdc159, Ccdc178, Ccdc181, Ccdc183, Ccdc188, Ccdc28a, Ccdc34, Ccdc38, Ccdc42, Ccdc62, Ccdc63, Ccdc87, Ccer1, Ccin, Ccna1, Ccnb1ip1, Ccnb3, Ccnd2, Ccne2, Ccnyl1,
Cct6b, Cd59b, Cd9, Cdc14a, Cdc20, Cdc25b, Cdk16, Cdk2, Cdk4, Cdk5rap2, Cdkn2a, Cdkn2d, Celf3, Cenpb, Cep128, Cep131, Cep250, Cep63, Cep70, Cep72, Cep78, Ces5a, Cetn1, Cfap119, Cfap157,
Cfap206, Cfap43, Cfap44, Cfap47, Cfap52, Cfap53, Cfap54, Cfap57, Cfap58, Cfap61, Cfap65, Cfap69, Cfap70, Cfap91, Cfap97d1, Chd5, Chd9, Chtf18, Cib1, Cib4, Cibar1, Cip2a, Cirbp, Cit, CK137956,
Cks2, Clcn2, Cldn11, Clip1, Clpp, Cmtm4, Cnbd2, Cnih4, Cnot7, Cntd1, Cntln, Cox7b2, Cpeb1, Cpeb3, Cpsf6, Creb3l4, Crem, Cry1, Csf1, Csf1r, Csnk2a2, Cst3, Cst8, Cstf2t, Ct55,
Ctdnep1, Cttn, Cul4a, Cxcr4, Cyct, Cylc1, Cyp17a1, Cyp19a1, Cyp26b1, Dazap1, Dazl, Dcaf17, Dcaf8, Dcun1d1, Ddhd1, Ddias, Ddr2, Ddx4, Dhh, Dlec1, Dmc1, Dmrt1, Dmrtc2, Dnaaf3, Dnaaf6rt,
Dnah10, Dnah17, Dnah2, Dnah3, Dnah8, Dnaja1, Dnali1, Dnd1, Dnhd1, Dnmt3c, Dnmt3l, Dpcd, Dpep3, Dpy19l2, Drc1, Drc7, Dynlt2a1, Dynlt2b, Dzip1, E2f6, Eef2k, Efcab9, Egr1, Egr4, Ehd1,
Ehd4, Eif2s3y, Eif4g3, Elapor1, Elavl2, Elmo1, Elovl2, Emc10, Enkd1, Eno4, Entpd5, Epb41l2, Ephb6, Eqtn, Esr1, Esr2, Etv5, Ewsr1, Exo1, Exo5, Exosc10, Faap100, Faap20, Fabp9, Fads2,
Fam170a, Fam209, Fam50b, Fanca, Fancb, Fancc, Fancd2, Fance, Fancf, Fanci, Fancl, Fancm, Far1, Fbxo24, Fbxo38, Fbxo43, Fbxo47, Fbxo7, Fetub, Fhl5, Figla, Fkbp4, Fkbp6, Fmn2, Fmr1,
Fndc3a, Foxc1, Foxi1, Foxj1, Foxn1, Foxo3, Foxp3, Fshb, Fshr, Fsip1, Fsip2, Fyn, Gal3st1, Galnt3, Galntl5, Gamt, Garin1a, Garin1b, Garin2, Garin3, Garin4, Garin5a, Garin5b, Gba2, Ggnbp1,
Ggnbp2, Ggt1, Ghr, Gja1, Gk2, Gkap1, Gm38999, Gm61311, Gmcl1, Gmnc, Gnpat, Gnrhr, Golga2, Golga3, Gopc, Gorasp2, Gpat2, Gpr3, Gpx4, Gpx5, Grid2, Gsk3a, Gt(ROSA)26Sor, Gtf2a1, Gtsf1,
Guf1, Gykl1, H1f7, H3f4, Hadh, Haspin, Hbs1l, Hcn2, Helq, Henmt1, Herc2, Herc4, Hip1, Hipk4, Hmga1, Hmga2, Hmgb2, Hmmr, Hoatz, Hook1, Hormad1, Hormad2, Hoxa10, Hoxa11, Hsd17b14,
Hsd17b4, Hsf2, Hsf2bp, Hsf5, Hsp90aa1, Hspa4, Hspa4l, Hspbp1, Ica1l, Ide, Ido1, Ids, Idua, Ift56, Iftap, Iho1, Ikbkg, Immp2l, Ing2, Inha, Inpp5b, Insl3, Insl6, Ip6k1, Iqcg,
Iqch, Iqcn, Iqub, Irgc, Irs2, Itpa, Izumo3, Jam3, Jund, Kash5, Katnal1, Katnal2, Katnb1, Kcng4, Kcnj6, Kctd13, Kctd19, Kdm2b, Kdm3a, Kdm3b, Kdm4d, Kif18a, Kiss1r, Kit, Kitl,
Kl, Klhl10, Kmt2e, Knstrn, Kpna2, Kpna4, Kpna6, Krt19, Lama2, Lancl1, Larp7, Lcn8, Ldb1, Ldlr, Lepr, Lfng, Lgals3, Lhb, Lhcgr, Lhx3, Lhx8, Limk2, Lin28a, Lipe, Lmna,
Lmtk2, Lpin1, Lrat, Lrguk, Lrp8, Lrrc23, Lrrc46, Lrrc56, Lsm14b, Lztfl1, M1ap, Mad2l2, Mael, Majin, Man2a2, Map2, Map3k4, Map7, Mapkapk2, Mast4, Mcm8, Mcm9, Mcmdc2, Mcph1, Mdc1,
Mei1, Mei4, Meig1, Meikin, Meiob, Meioc, Meiosin, Mettl5, Mex3b, Mexis, Mff, Mfsd14a, Mfsd6l, Mgat2, Mir202, Misfa, Misfadt, Mkks, Mkrn2, Mlh1, Mlh3, Mlx, Mns1, Morc1, Morc2b,
Morn2, Mos, Mov10l1, Mrnip, Mroh2b, Msh4, Msh5, mt-Tk, Mtmr14, Mybl1, Mycbpap, Nanos2, Nanos3, Nbn, Ncoa2, Ncoa5, Ndrg3, Ndufa13, Necab2, Nectin2, Nemp1, Neurl1a, Nf1, Nfe2l2, Nhlh2,
Nkapl, Nkd1, Nlrp2, Nlrp4f, Nme5, Nobox, Nos3, Npc1, Npepps, Nphp1, Nphp4, Npm2, Nr0b1, Nr2c2, Nr5a1, Nrip1, Nsun2, Nsun7, Nup210l, Nupr1, Nutm1, Nxf2, Oaz3, Oca2, Odad3,
Odf1, Odf2, Odf4, Oprm1, Orai1, Osbp2, Ovol1, P2rx1, Pabpc1l, Pabpn1l, Padi6, Pafah1b1, Pafah1b2, Pank2, Parp11, Patl2, Patz1, Pcna, Pcsk4, Pdcl2, Pds5b, Peg3, Pepd, Pfdn5, Pfn3,
Pfn4, Phf13, Phyh, Pias2, Pick1, Pik3cb, Pin1, Pip5k1a, Pithd1, Piwil1, Piwil2, Piwil4, Pla2g15, Pla2g3, Pld6, Plekha1, Plk4, Plp1, Pmfbp1, Pms2, Poc1a, Poc1b, Pold3, Pole4, Polg,
Pot1b, Ppm1d, Ppp1cc, Ppp2r1b, Ppp3cc, Ppp3r2, Pramel1, Pramel13, Prdm1, Prdm14, Prdm9, Prdx4, Prm1, Prm2, Prnd, Prnp, Prokr2, Prr19, Prss21, Prss50, Prss54, Prss55, Psap, Psma8, Psmc3ip,
Psme4, Ptger2, Ptgs2, Pth2, Ptp4a2, Pum1, Qki, Qrich2, Rabl2, Rad18, Rad21l, Rad51ap2, Rad51c, Ranbp1, Ranbp9, Rapgef6, Rara, Rbm46, Rbm5, Rbmxl2, Rbp4, Rec114, Rec8, Redic1, Reep6,
Rest, Rfwd3, Rfx2, Rhbdf2, Rhox13, Rimbp3, Rimklb, Rln1, Rnf111, Rnf114, Rnf133, Rnf138, Rnf168, Rnf17, Rnf212, Rnf216, Rnf8, Ror2, Ros1, Rpl10l, Rpl39l, Rsph1, Rsph6a, Rspo1, Rxfp1,
Rxfp2, Rxrb, Safb, Saysd1, Sbf1, Scaper, Scarb1, Scmh1, Scml2, Scn8a, Sec23ip, Selenop, Selenov, Septin12, Septin4, Serpina5, Setx, Sgms1, Sgo2a, Sgpl1, Sh2b1, Shcbp1l, Shoc1, Siah1a, Sirt1,
Six5, Slc12a2, Slc19a2, Slc22a14, Slc25a28, Slc25a31, Slc26a4, Slc26a8, Slc35g3, Slc4a2, Slc9a8, Slirp, Slx4, Smad1, Smad5, Smap2, Smarcad1, Smc1b, Smpd1, Sms, Sohlh1, Sohlh2, Sox2, Sox3, Sox30,
Sox8, Spaca1, Spag11a, Spag16, Spag17, Spag4, Spag6l, Spag9, Spast, Spata16, Spata2, Spata20, Spata22, Spata3, Spata33, Spata46, Spata6, Spatc1l, Spdya, Spef2, Spem1, Spem2, Spesp1, Spidr, Spink2,
Spmap2, Spmip7, Spo11, Spocd1, Sppl2c, Ssh2, Ssmem1, Stag3, Stk33, Stk35, Stra8, Strbp, Stx2, Styx, Styxl1, Sun1, Sun3, Sun5, Swsap1, Syce1, Syce3, Sycp1, Sycp2, Sycp2l, Sycp3,
Sypl1, Taf4b, Taf7l, Tafazzin, Taldo1, Tarbp2, Tas1r1, Tasp1, Tbc1d20, Tbc1d21, Tbpl1, Tbpl2, Tcfl5, Tcte1, Tdrd1, Tdrd12, Tdrd5, Tdrd6, Tdrd9, Tdrkh, Tdrp, Tekt2, Tekt3, Tekt4, Tent5c,
Tent5d, Terb1, Terb2, Terc, Teshl, Tesmin, Tet1, Tex12, Tex14, Tex15, Tex19.1, Tex38, Tex44, Tex46, Tex50, Tex51, Tgfb2, Tgfbr3l, Thumpd1, Tial1, Tm9sf5, Tmc7, Tmco1, Tmem138, Tmem203,
Tmem217, Tmem225, Tmem232, Tmf1, Tmprss12, Tnf, Tnp1, Tnp2, Top6bl, Topaz1, Tpgs1, Tppp2, Tpst2, Tpte, Trim37, Trim41, Trip13, Trp73, Trpv6, Tsc22d3, Tsga10, Tsga8, Tsks, Tslrn1, Tsn,
Tspyl5, Tssk3, Tssk4, Tssk6, Ttc21a, Ttc29, Ttc6, Ttll1, Ttll5, Ttll9, Tubb4b, Tulp2, Tusc2, Txnrd3, Tysnd1, Ubb, Ube2b, Ube2j1, Ube2j2, Ube2w, Ube3a, Ubr2, Uchl1, Upk1a, Usp1,
Usp2, Usp26, Usp42, Utp14b, Vdac3, Vdr, Vhl, Vps13a, Vps13b, Vps54, Vrk1, Wdr11, Wdr48, Wdr62, Wfdc15a, Wfs1, Wipf3, Wnt4, Wnt5a, Wt1, Xkr8, Xpo4, Ybx2, Ybx3, Ythdc2,
Ythdf2, Zbtb16, Zc3hc1, Zcchc8, Zcwpw1, Zdhhc19, Zfp296, Zfp42, Zfp541, Zfp628, Zfx, Zfy2, Zglp1, Zmym3, Znrf4, Zp1, Zp2, Zp3, Zpbp, Zpbp2
